regulation of mitotic cell cycle, embryonic (GO:0009794)
Caenorhabditis elegans, WormEnrichr library GO Biological Process AutoRIF Predicted zscore

Set type: genes predicted for the term from their co-expression with genes already linked to it

Genes (200):
ani-1, K09E3.7, deps-1, F07H5.10, meg-1, orc-1, wee-1.3, sup-17, ifet-1, dnsn-1, puf-11, puf-5, isw-1, srgp-1, ima-2, act-2, hcp-1, trcs-2, mes-1, mre-11, drsh-1, pup-2, mex-5, R119.1, orc-4,
T05F1.2, sumv-1, nefr-1, pie-1, samp-1, scc-1, brf-1, ima-1, inx-22, cey-2, rnr-1, pash-1, usip-1, era-1, gla-3, rif-1.1, cdt-2, F14D7.2, C49F5.6, tdpt-1, wdr-5.3, trcs-1, cyk-4, F31F6.1, hira-1,
abi-1, ergo-1, Y24F12A.1, F23D12.2, mcm-3, rad-54.L, klp-19, zipt-7.1, ent-5, him-1, lex-1, F26G1.1, zif-1, cyb-2.2, rga-3, mcm-2, tim-1, npp-8, cbd-1, zyg-12, gon-4, xnd-1, cpna-3, glp-1, har-2,
oops-1, oma-2, lin-54, let-99, tbp-1, meg-4, zwl-1, mina-1, athp-1, tcab-1, plk-1, hsr-9, hpo-40, F56C9.6, hrde-1, F19B10.5, W06B4.1, F41G3.6, cpb-3, zyg-11, ufd-3, skr-17, ptr-2, efl-1, cpg-1,
ari-1.4, H04D03.2, mcm-7, pqn-59, zen-4, sun-1, mex-6, npp-14, C08F8.3, spn-4, air-1, rnp-8, sqv-5, lotr-1, mes-4, dgtr-1, ntl-2.2, Y43E12A.3, gon-14, picc-1, C50F2.2, F48A11.4, W03C9.2, icp-1, meg-2,
T22D1.5, wago-1, H31G24.3, ulp-2, mip-1, C16C8.12, gpd-1, nos-1, R04D3.3, dut-1, memi-3, gld-3, T07C4.3, snpc-4, F46B6.5, pole-1, F55A12.5, nasp-2, nemp-1, F40F8.11, daf-18, T24D1.2, rmh-1, marc-3, F31F6.2,
hop-1, rcor-1, puf-7, npp-10, egg-3, cgh-1, F52B5.2, mcm-10, dnj-5, K12D12.5, puf-6, cdc-25.1, mex-1, C27D9.1, ced-3, pold-1, D1044.6, rad-51, fem-3, npp-9, puf-3, C50E3.5, mut-7, unc-59, pos-1,
pgap-1, mcm-4, tbc-2, meg-3, fbxa-170, memi-1, pig-1, drp-1, C50B6.3, F02E8.4, gpd-4, mip-2, kin-4, C27C12.3, dna-2, spd-2, gyg-2, fsn-1, memi-2, mbtr-1, snpc-1.2, dscc-1, klc-1, cyb-2.1, smc-6
